# neuromyelitis optica

Organism: Saccharomyces cerevisiae S288C
Source: Alliance of Genome Resources disease annotations
Evidence codes: IEA electronic annotation

A central nervous system disease characterized by inflammation of the optic nerve (optic neuritis) and inflammation of the spinal cord (myelitis).

Associated genes (2):
- AQY1 (Aqy1p): implicated via orthology, IEA based on AQP4 (Hsa)
- CTS2 (putative chitinase): marker via orthology, IEA based on CHI3L1 (Hsa), CHIA (Hsa), CHIT1 (Hsa)

Identifier: DOID:8869
Synonyms: Devic's disease; Devic's neuromyelitis optica; Devic's syndrome; Devic disease; Devic neuromyelitis optica; Devic neuromyelitis opticas
Parent terms: is a autoimmune disease of peripheral nervous system; is a transverse myelitis; is a optic neuritis
